GO term: histone H3K4 trimethyltransferase activity
Species: Gallus gallus
Database: Gene Ontology annotations
Description: Catalysis of the reaction: L-lysyl4-[histone H3] + 3 S-adenosyl-L-methionine = 2 H+ + N6,N6-trimethyl-L-lysyl4-[histone H3] + 3 S-adenosyl-L-homocysteine. This reaction is the successive addition of three methyl groups to the unmethylated lysine residue at position 4 of histone H3, producing histone H3K4me3.
Identifier: GO:0140999
Synonyms: histone H3K4 trimethylase activity; histone lysine N-trimethyltransferase activity (H3-K4 specific)
Parent terms: is a histone H3K4 methyltransferase activity
Aspect: molecular function
Evidence codes: IEA electronic annotation; ISS sequence or structural similarity

Genes annotated directly (1):
- SETD1A (SET domain containing 1A): enables, IEA; ISS

Genes annotated directly: enables, IEA (4):
SMYD2, KMT2A, SMYD3, SMYD1
